aromatase activity
Canis lupus familiaris, Gene Ontology annotations

Catalysis of the reaction: 3 O2 + 3 reduced [NADPH--hemoprotein reductase] + testosterone = 17beta-estradiol + formate + 4 H+ + 4 H2O + 3 oxidized [NADPH--hemoprotein reductase]. Also converts androst-4-ene-3,17-dione into estrone.

Identifier: GO:0070330
Parent terms: is a oxidoreductase activity, acting on paired donors, with incorporation or reduction of molecular oxygen, reduced flavin or flavoprotein as one donor, and incorporation of one atom of oxygen
Aspect: molecular function
Evidence codes: IBA biological aspect of ancestor; IEA electronic annotation; ISS sequence or structural similarity

Genes annotated directly (1):
- CYP19A1 (cytochrome P450 family 19 subfamily A member 1): enables, IEA; IBA; ISS
